# ZBTB14 (zinc finger and BTB domain containing 14)

Organism: Homo sapiens
Source: ChEA3 tissue library, prostate
Content: genes co-expressed with the factor in samples of this tissue

Co-expressed genes (300):
DHX40, ZFP1, SMG8, CCDC47, BCCIP, DCLRE1A, TRUB1, PEX12, NARS1, RPL6, POLR3F, MIS12, NOL11, RPAP3, ZNF143, MTNAP1, PET117, ZNF92, PRPSAP2, DNAJA2, ZNF607, PRELID3B, ZBTB6, VBP1, TEFM,
TFB2M, RRN3, RIOX2, INTS14, CAPRIN1, GPN3, ATF1, CLNS1A, ZFP91, POLR3B, UBE2G1, CAAP1, SAXO6, PUS3, TWF1, UBE4A, GDI2, CEP20, RHOT1, RPS25, UTP18, ZW10, GTF2A1, NACA, DHX9,
GPAM, MRPS22, TBK1, SET, ZNF420, FBXO45, KLHL11, EPRS1, POLR2B, ASB7, AFG3L2, COPS2, ENOPH1, IMPACT, TMX2, CSTF3, ABCB7, ZBTB33, JADE3, ACTL6A, ELP3, BBS7, RP11-111K18.1, ALKBH2, SEC23B,
PSMC2, CCT2, PSMD10, FBXO28, BBS10, COPB1, MRPL45, UHMK1, CCT8, AIFM1, HNRNPK, ERI2, SRP54, ODAD4, MAK16, VAMP7, TOM1L1, ZNF24, MRPS35, UBE2K, TCFL5, INTS2, THAP10, RP11-835E18.4, GHITM,
RIOK2, C5orf15, ZNF146, CDC123, HSDL2, MFAP1, SELENOI, MAGOHB, ARPP19, PSMA4, GRSF1, PPAT, IPO7, CRNKL1, HTATSF1, RANBP6, DDX50, CBFB, CCT6A, MTFR1, GFM2, NDUFV2, SEPHS1, THNSL1, PSME3,
FIGNL1, TRIM37, ZNF770, PPP6C, NUP88, NKRF, NUBP1, C5orf22, CSTF2, NIPA2, RAD17, POT1, TRMT10C, SNX4, RSL1D1, CBX1, ATG4A, CYCS, XRCC6, EID1, PSMC1, NUFIP1, DNAJA1, DCAF12, GOLGA5,
XPOT, TAF5, HNRNPA1P16, XPO7, DENR, DPM1, DLAT, PTER, EXOC5, SUMO2, SPIN2B, ARHGAP19, ELL3, LARP4, DCUN1D5, ZNF232, SIRAL1, MRPL39, DKC1, C1QBP, COPS3, MRPL51, RBM34, CMAS, RPL17,
TSFM, RMC1, YEATS4, EIF2S1, TIPRL, MIS18A, RMDN3, MRPL58, TRMT1L, YWHAE, MAGEF1, GTPBP4, PSMD12, EIF1AX, EIF4A1, KDM1B, APEX1, RBBP9, CPSF3, AATF, IPO8, ZNF287, HNRNPF, PPA1, SUPV3L1,
FAF2, PLAA, B3GLCT, GTF2A2, TMED2, DBR1, SUCLA2, NECAP1, PKDREJ, FAM199X, RPA1, DCK, DLD, AAGAB, RMI1, BTBD1, HEATR1, PUS7, PDCD2L, ZNF582, OLA1, WDHD1, RPL19, OPA1, TFAM,
NELFCD, NXT2, CCNT1, PIK3R4, HSDL1, EMC7, ARCN1, TNPO3, RAD23B, HAUS6, ISCA1, RPRD1A, NSF, UBR7, CAT, AASDHPPT, LARS1, KIFBP, NPM1, CACYBP, MLH1, MASTL, PMS2, NUP133, SMARCE1,
AGPAT5, TMEM186, HSF2, KANSL2, USP28, FANCM, XRN2, PIGW, SENP1, AFG2B, RARS1, ZBTB41, ZNF622, MTMR8, NSL1, PDHX, TSR1, HCCS, CSDE1, SPA17, RPL4, CUL5, YAE1, RPL23, TCP1,
SLBP, LYSMD2, UBE3C, UBQLN1, SRSF1, CDC23, RNFT1, NUDT12, RP11-173M1.5, NDUFAF1, MMGT1, TIMM23, CCDC77, ATP5F1B, CSNK1G3, GALNT1, KARS1, PRRG1, GCHFR, KBTBD7, TOMM70, FAM76B, MTIF2, GLOD4, SLC27A2
